Bacillus thuringiensis str. Al Hakam: curated Gene Ontology annotations
Source: UniProt-GOA
Evidence codes: ISS sequence or structural similarity

bacterial nucleoid (cellular component, GO:0043590)
- cshA (DEAD-box ATP-dependent RNA helicase CshA): located in, ISS

ATP binding (molecular function, GO:0005524)
- cshA: enables, ISS

L-tryptophan 2,3-dioxygenase activity (molecular function, GO:0004833)
- kynA (Tryptophan 2,3-dioxygenase): enables, ISS

RNA binding (molecular function, GO:0003723)
- cshA: enables, ISS

RNA helicase activity (molecular function, GO:0003724)
- cshA: enables, ISS

arylformamidase activity (molecular function, GO:0004061)
- kynB (Kynurenine formamidase): enables, ISS

glycerol kinase activity (molecular function, GO:0004370)
- glpK (Glycerol kinase): enables, ISS

heme binding (molecular function, GO:0020037)
- kynA: enables, ISS

L-tryptophan catabolic process (biological process, GO:0006569)
- kynB: involved in, ISS
- kynA: involved in, ISS

glycerol metabolic process (biological process, GO:0006071)
- glpK: involved in, ISS
